exosome (RNase complex)
Candida albicans SC5314, Gene Ontology annotations

A ribonuclease complex that has 3-prime to 5-prime exoribonuclease activity and possibly endoribonuclease activity, producing 5-prime-phosphomonoesters. Participates in a multitude of cellular RNA processing and degradation events preventing nuclear export and/or translation of aberrant RNAs. Restricted to processing linear and circular single-stranded RNAs (ssRNA) only. RNAs with complex secondary structures may have to be unwound or pre-processed by co-factors prior to entering the complex, esp if the 3-prime end is structured.

Identifier: GO:0000178
Synonyms: exosome (ribonucleasease complex); exosome multienzyme ribonuclease complex
Parent terms: is a exoribonuclease complex; part of intracellular anatomical structure
Child terms with annotated genes: nuclear exosome (RNase complex) (11); cytoplasmic exosome (RNase complex) (9)
Aspect: cellular component
Evidence codes: IBA biological aspect of ancestor; IEA electronic annotation

Genes annotated directly (1):
- CAALFM_C107960WA (uncharacterized protein): part of, IBA

Genes annotated directly: part of, IEA (10):
- CAALFM_C101160CA (exosome non-catalytic core subunit)
- CAALFM_C103830CA (exosome non-catalytic core subunit)
- CAALFM_C112350WA (exosome catalytic subunit)
- CAALFM_C206660WA (exosome non-catalytic core subunit)
- CAALFM_C209160WA (exosome non-catalytic core subunit)
- CAALFM_C402090CA (exosome non-catalytic core subunit)
- CAALFM_C403740WA (exosome non-catalytic core subunit)
- CAALFM_CR02550CA (exosome non-catalytic core subunit)
- RRP42 (exosome non-catalytic core subunit)
- RRP6 (exosome nuclease subunit)

Further genes annotated to more specific terms (1):
CAALFM_C106540CA
